Organism: Mus musculus
Source: SMPDB, Enrichment Map gene sets
Note: members projected from human orthologs

Genes (2):
Acsm1 Glyat

Pathway: Phenylacetate Metabolism
Identifier: SMP0000126
